GOBP_PURINE_DEOXYRIBONUCLEOTIDE_BIOSYNTHETIC_PROCESS
Homo sapiens, MSigDB 2026.2.Hs, GO biological process

purine deoxyribonucleotide biosynthetic process

Exact source: GO:0009153

Members (6):
ADK AK5 DCK DGUOK GUK1 TK2
